# hyperphosphatasia with impaired intellectual development syndrome 1

Organism: Mus musculus
Source: Alliance of Genome Resources disease annotations
Evidence codes: IEA electronic annotation

A hyperphosphatasia with impaired intellectual development syndrome that has material basis in homozygous or compound heterozygous mutation in the PIGV gene on chromosome 1p36.

Associated genes (1):
- Pigv (phosphatidylinositol glycan anchor biosynthesis, class V): implicated via orthology, IEA based on PIGV (Hsa)

Identifier: DOID:0070433
Synonyms: GLYCOSYLPHOSPHATIDYLINOSITOL BIOSYNTHESIS DEFECT 2; GPIBD2; HPMRS1; HYPERPHOSPHATASIA WITH INTELLECTUAL DISABILITY SYNDROME 1; Hyperphosphatasia with Mental Retardation Syndrome 1; Mabry syndrome
Parent terms: is a hyperphosphatasia with impaired intellectual development syndrome; is a Hypertelorism; is a Glycosylphosphatidylinositol Deficiency
